GO0006355 regulation of transcription dna dependent
Mus musculus, miEAA, miRWalk GO mature

microRNAs (142):
mmu-miR-34b-5p mmu-miR-3960 mmu-miR-19b-3p mmu-miR-18a-5p mmu-miR-758-3p mmu-miR-301b-3p mmu-miR-140-5p mmu-miR-24-3p mmu-miR-9-5p mmu-miR-320-3p mmu-miR-130a-3p mmu-miR-190a-5p mmu-miR-214-3p mmu-miR-470-5p mmu-miR-126a-5p mmu-miR-208a-3p mmu-miR-2861 mmu-miR-122-5p mmu-miR-449a-5p mmu-miR-150-5p mmu-miR-155-5p mmu-miR-20b-5p mmu-miR-142a-3p mmu-miR-7578 mmu-miR-34a-5p
mmu-miR-199a-5p mmu-miR-34c-5p mmu-miR-125a-5p mmu-miR-433-3p mmu-miR-26a-5p mmu-miR-298-5p mmu-miR-335-5p mmu-miR-466h-5p mmu-miR-503-5p mmu-miR-203-3p mmu-mir-137 mmu-miR-92a-3p mmu-miR-133b-3p mmu-miR-141-3p mmu-miR-27a-3p mmu-miR-696 mmu-miR-30e-5p mmu-miR-199a-3p mmu-miR-137-3p mmu-miR-324-3p mmu-miR-23a-3p mmu-miR-191-5p mmu-miR-133a-3p mmu-miR-25-3p mmu-miR-296-5p
mmu-miR-181b-5p mmu-miR-451a mmu-miR-211-5p mmu-miR-26b-5p mmu-miR-181a-5p mmu-miR-182-5p mmu-miR-29c-3p mmu-miR-206-3p mmu-miR-17-5p mmu-let-7a-5p mmu-miR-30c-5p mmu-miR-101b-3p mmu-miR-196a-5p mmu-miR-200b-3p mmu-miR-215-5p mmu-miR-448-3p mmu-miR-20a-5p mmu-miR-146a-5p mmu-miR-10a-5p mmu-miR-290a-3p mmu-miR-132-3p mmu-miR-219a-5p mmu-miR-27b-3p mmu-miR-22-3p mmu-mir-132
mmu-miR-195a-5p mmu-miR-124-3p mmu-miR-15a-5p mmu-miR-1a-3p mmu-miR-297a-5p mmu-miR-7b-5p mmu-miR-106b-5p mmu-miR-468-3p mmu-miR-148a-3p mmu-miR-486a-5p mmu-miR-33-5p mmu-miR-495-3p mmu-miR-297b-3p mmu-miR-297b-5p mmu-let-7b-5p mmu-miR-29b-3p mmu-miR-23b-3p mmu-miR-134-5p mmu-miR-126a-3p mmu-miR-340-5p mmu-miR-101a-3p mmu-miR-135b-5p mmu-miR-29a-3p mmu-miR-149-5p mmu-miR-93-5p
mmu-miR-218-5p mmu-miR-210-3p mmu-miR-326-3p mmu-miR-153-3p mmu-miR-200c-3p mmu-miR-31-5p mmu-miR-145a-5p mmu-miR-709 mmu-miR-217-5p mmu-miR-143-3p mmu-miR-362-5p mmu-miR-425-5p mmu-miR-429-3p mmu-miR-19a-3p mmu-let-7c-5p mmu-miR-128-3p mmu-miR-21a-5p mmu-miR-16-5p mmu-miR-192-5p mmu-miR-338-3p mmu-miR-375-3p mmu-miR-10b-5p mmu-miR-346-5p mmu-miR-455-3p mmu-miR-200a-3p
mmu-miR-205-5p mmu-miR-494-3p mmu-miR-363-3p mmu-miR-136-5p mmu-miR-541-5p mmu-miR-216a-5p mmu-miR-471-5p mmu-miR-103-3p mmu-miR-96-5p mmu-mir-10a mmu-miR-125b-5p mmu-miR-223-3p mmu-miR-139-5p mmu-miR-135a-5p mmu-miR-301a-3p mmu-miR-106a-5p mmu-miR-204-5p
